Organism: Homo sapiens
Source: Enrichr library Rummagene kinases
Set type: gene sets mined from supplementary tables of open-access papers
Resource: https://rummagene.com/

Genes (34):
- AXDND1 (axonemal dynein light chain domain containing 1)
- CALCA (calcitonin related polypeptide alpha)
- CERS3 (ceramide synthase 3)
- CLEC4E (C-type lectin domain family 4 member E)
- CMYA5 (cardiomyopathy associated 5)
- CWF19L2 (CWF19 like cell cycle control factor 2)
- DCAF4 (DDB1 and CUL4 associated factor 4)
- DCAF4L1 (DDB1 and CUL4 associated factor 4 like 1)
- DCAF4L2 (DDB1 and CUL4 associated factor 4 like 2)
- DDR2 (discoidin domain receptor tyrosine kinase 2)
- DNAH11 (dynein axonemal heavy chain 11)
- DPEP1 (dipeptidase 1)
- ERMAP (erythroblast membrane associated protein (Scianna blood group))
- FABP3 (fatty acid binding protein 3)
- FAM171A1 (family with sequence similarity 171 member A1)
- HAVCR1 (hepatitis A virus cellular receptor 1)
- IQCK (IQ motif containing K)
- MYL1 (myosin light chain 1)
- NDUFB10 (NADH:ubiquinone oxidoreductase subunit B10)
- NMUR1 (neuromedin U receptor 1)
- OR2J1 (olfactory receptor family 2 subfamily J member 1)
- OR2J2 (olfactory receptor family 2 subfamily J member 2)
- OR2J3 (olfactory receptor family 2 subfamily J member 3)
- PCDHA9 (protocadherin alpha 9)
- RDH8 (retinol dehydrogenase 8)
- RFPL1 (ret finger protein like 1)
- RFPL2 (ret finger protein like 2)
- RFPL3 (ret finger protein like 3)
- RFPL4A (ret finger protein like 4A)
- RFPL4AL1 (ret finger protein like 4A like 1)
- RPS3 (ribosomal protein S3)
- SOX11 (SRY-box transcription factor 11)
- SYT4 (synaptotagmin 4)
- ZNF518B (zinc finger protein 518B)

Set: PMC10243915-uxad037 Suppl Supplementary Table S1B-Table s3b.pdf-395-DYRK3 DYRK3
Study: PMC10243915
